Organism: Homo sapiens
Source: ChEA3 tissue library, upper GI
Content: genes co-expressed with the factor in samples of this tissue

Co-expressed genes (300):
ZNF777, OTUD5, RPL6P7, AC108059.2, GFM1, ADAT3, SERPINH1P1, GOLGA6L11P, RPS12P28, RPL31P35, RP4-764D2.1, RP1-101G11.2, RP1-303A1.1, UBBP5, PALB2, ANKK1, AC130464.1, RPL17P44, CYP7A1, RP11-163G10.2, RP11-168J18.6, ZG16B, ATPAF1, MTND5P29, DUTP6,
TOMM20P4, MTCYBP19, NDUFAF4P1, RP11-367O10.1, RP11-382H24.2, RP11-473O4.1, RPL17P51, USP17L2, ELOA3BP, PABIR1, HTR2C, BYSL, RP11-287J9.1, LIN9, DLX3, SLC25A15P3, SPHKAP, ELOCP32, RPL4P3, ALG1L7P, MYBPHL, RP11-662B19.1, RP11-570J4.1, MTND4P6, HSFX2,
RGPD2, TBC1D20, EEF1A1P24, TBC1D3P2, RPL31P63, WIPI2, TRIM22, RP11-112J1.1, RP11-183G22.1, MTCYBP32, ERCC3, MEIOB, ACD, RPL21P126, GLCCI1, AP000797.2, TMCC3, AQR, KHSRP, RP11-844G16.1, NOC2L, RP11-407P2.1, NBPF2P, RIT2, ZMYM6,
E2F3, CFAP58, LGR6, DACT2, RP11-329A14.1, RP4-740C4.5, RPL13AP23, RP11-463H24.1, PRPF19, NCOA3, SLC25A24, CNTN1, RPSAP46, SYK, COX7B2, RAF1, PEX10, RPL23AP21, NANOGNBP2, MARVELD1, CTD-2224J9.4, RP11-240E2.2, SLC27A2, SMARCA4, CFL1P5,
ST6GALNAC4, SIRPA, MMP11, RP11-26J3.4, CRHR2, RP11-157J24.1, NOC2LP1, PFKFB4, MARCHF9, CTC-329H14.1, KICS2, IPO7, VEZT, BAG5, NET1, ATRN, RPL12P26, RPL21P134, TBK1, SULF2, TRIP13, ANKRD50, NCOA6, RBM14, MYO19,
GMCL1P2, AC073657.1, MROH2A, POLR1B, RPS23P10, PYCR3, DUSP7, MCAT, IPO5, AIMP2, FOLH1, GSKIP, RP11-452G18.2, KHDRBS1, GOLGA2P5, DXO, RNF19A, SMCO3, CHAMP1, TMEM131, XIAP, RPAP3, AGFG1, NLRP8, RP11-401E5.2,
SACM1L, RAB5C, DOK7, RAVER1, FBXO38, MYO3A, GGA1, RP11-51F16.8, CHMP7, ANKS6, CHD1L, SRBD1, ACVRL1, CIZ1, SNX25, EIF2S2, SP4, KPNA2, MYO1E, CASKIN1, USB1, DTHD1, CLDN9, RPL10P3, AC006960.5,
RFPL3S, PPP1R14C, MTDH, CRYBB3, TMEM229A, STX6, BEST2, CLPTM1, HSPA1L, GLRA3, TP73, UNC93B1, LRFN4, SDK1, CAPN2, FAF1, NBPF11, BCAM, GNAS, CIMAP1B, ZNF799, TTC8, ARHGEF34P, HAPLN3, ODAD4,
POU4F1, HEG1, PPP5C, MTHFD1, MST1, FKBP10, TADA2B, CABP1, MED4, EDC4, HSPA8P9, RPS2P52, POLE, RCOR3, RNF43, RSPH3, ECEL1P1, MTX3, TAF6, WDR44, CTC-484M2.1, HNRNPA3, SYNDIG1, NSMCE3, MRM2,
GTF2I, REST, PAK6, RPL7P33, UBQLN1, SLC52A2, SSC4D, FAM199X, RPL18AP7, ASXL2, GSR, JHY, TOP1MT, RNF32, TRAF3, C10orf143, NFYA, EIF3FP3, RPL6P29, RP1-159M24.1, EEF1B2P2, RPE, PTGFRN, BZW1P2, RP11-15J10.8,
RP11-564A8.4, PACSIN3, RP11-113C12.4, NTF4, EFCAB6, RP11-226L15.1, DRC4, CNOT1, TRMT2A, CD46, RP11-756P10.3, RAD51, RPL23AP61, GBF1, EEF2K, CHTF18, UNC13D, SNRNP200, FAM106A, LAPTM4B, HSP90AB1, CLMB, RP1-40G4P.1, KRT8P10, SPMIP4,
CCAR2, SLC26A6, LINC02693, STYXL2, ST8SIA5, TNFSF18, CIROZ, LRRC71, ZDHHC1, TUBB4B, ACSBG1, NOP2, RP11-569D9.5, TPCN1, RP11-378G13.2, WDR3, KDM5C, BIRC2, MRPL44, PSTPIP2, RP11-638I8.1, SPPL3, GPR135, TLX1, ZCCHC2

Transcription factor: ZSCAN25 (zinc finger and SCAN domain containing 25)
